GO term: procollagen-lysine 5-dioxygenase activity
Species: Xenopus tropicalis
Database: Gene Ontology annotations
Description: Catalysis of the reaction: L-lysyl-[collagen] + 2-oxoglutarate + O2 = (5R)-5-hydroxy-L-lysyl-[collagen] + succinate + CO2.
Identifier: GO:0008475
Parent terms: is a 2-oxoglutarate-dependent dioxygenase activity; is a catalytic activity, acting on a protein
Aspect: molecular function
Evidence codes: IBA biological aspect of ancestor; IEA electronic annotation

Genes annotated directly (3):
- plod1 (procollagen-lysine, 2-oxoglutarate 5-dioxygenase 1): enables, IEA; IBA
- plod2 (procollagen-lysine, 2-oxoglutarate 5-dioxygenase 2): enables, IEA; IBA
- plod3 (procollagen-lysine, 2-oxoglutarate 5-dioxygenase 3): enables, IEA; IBA
